# CD74

Organism: Homo sapiens
Source: Harmonizome dataset Pathway Commons Protein-Protein Interactions
Set type: interacting protein
Association: protein-protein associations from low-throughput or high-throughput protein-protein interaction data
Measurement: association by data aggregation

CD74 molecule, major histocompatibility complex, class II invariant chain. The protein encoded by this gene associates with class II major histocompatibility complex (MHC) and is an important chaperone that regulates antigen presentation for immune response. It also serves as cell surface receptor for the cytokine macrophage migration inhibitory factor (MIF) which, when bound to the encoded protein, initiates survival pathways and cell proliferation. This protein also interacts with amyloid precursor protein (APP) and suppresses the production of amyloid beta (Abeta). Multiple alternatively spliced transcript variants encoding different isoforms have been identified. [provided by RefSeq, Aug 2011] (NCBI Entrez Gene Database, 972)

Genes (32):
APP, CD1D, CD44, CTSA, CTSB, CTSC, CTSD, CTSE, CTSF, CTSH, CTSK, CTSO, CTSS, CXCR4, DNM1, DNM2, DNM3, HADHA, HLA-DMA, HLA-DMB, HLA-DPA1, HLA-DPB1, HLA-DQA1, HLA-DQB1, HLA-DRA,
HLA-DRB1, LGMN, MBP, MIF, MYC, TAF1, UBC

Link: http://www.ncbi.nlm.nih.gov/gene/972
